granular component
Rattus norvegicus, Gene Ontology annotations

A structure found in the nucleolus, which contains nearly completed preribosomal particles destined for the cytoplasm.

Identifier: GO:0001652
Parent terms: is a cellular anatomical structure; part of nucleolus
Aspect: cellular component
Evidence codes: IDA direct assay; IEA electronic annotation; ISO sequence orthology

Genes annotated directly (3):
- Cdkn2aip (CDKN2A interacting protein): located in, IEA; ISO
- Ctcf (CCCTC-binding factor): located in, IDA PMID:16595548
- Surf6 (surfeit 6): located in, IEA; ISO

Genes annotated directly: located in, ISO (5):
Carf, Cdkn2a, Fbl, Npm1, Rrp1b
